Organism: Saccharomyces cerevisiae S288C
Source: Saccharomyces Genome Database phenotype annotations

Genes whose perturbation gives this phenotype (3):
- ACO1 (aconitate hydratase ACO1): null, classical genetics, arrest proliferation more promptly than doxorubicin-treated wt cells, with a lower proportion of mul PMID:33978554
- MRPL6 (mitochondrial 54S ribosomal protein uL6m MRPL6): null, classical genetics, abrupt arrest in proliferation in doxorubicin-treated cells, but with little change in cell cycle re PMID:33978554
- NDI1 (NADH-ubiquinone reductase (H(+)-translocating) NDI1): null, phenotype assays, doxorubicin-treated mutant arrests proliferation more promptly and with less cell cycle progression  PMID:33978554

Phenotype: growth in exponential phase: arrested (doxorubicin)
Parent terms: is a growth in exponential phase: arrested
